Organism: Rattus norvegicus
Source: Gene Ontology annotations
Aspect: biological process
Evidence codes: ISO sequence orthology

Genes annotated directly (4):
- Adra1a (adrenoceptor alpha 1A): acts upstream of or within, ISO
- Adra1b (adrenoceptor alpha 1B): acts upstream of or within, ISO
- Adrb1 (adrenoceptor beta 1): acts upstream of or within, ISO | involved in, ISO
- Rrad (RRAD, Ras related glycolysis inhibitor and calcium channel regulator): involved in, ISO

Further genes annotated to more specific terms (1):
- Tpm1 (tropomyosin 1)

GO term: positive regulation of heart rate by epinephrine-norepinephrine
The process in which the presence of epinephrine or norepinephrine in the bloodstream activates, maintains or increases the rate of heart contraction.
Identifier: GO:0001996
Synonyms: positive regulation of cardiac contraction rate by epinephrine-norepinephrine; positive regulation of heart contraction rate by adrenaline-noradrenaline; up regulation of heart contraction rate by epinephrine-norepinephrine; up-regulation of heart contraction rate by epinephrine-norepinephrine; upregulation of heart contraction rate by epinephrine-norepinephrine
Parent terms: is a positive regulation of heart rate; part of positive regulation of blood pressure by epinephrine-norepinephrine
Child terms with annotated genes: positive regulation of heart rate by epinephrine (1)
